Organism: Homo sapiens
Source: ChEA3 tissue library, prostate
Content: genes co-expressed with the factor in samples of this tissue

Co-expressed genes (300):
TBC1D28, RP11-794P6.2, RP11-574M7.1, SPATA31E2P, RP11-342M3.2, REXO1L6P, ROCK1P1, EFCAB8, GOLGA8EP, MROH4P, AC010731.4, DUX4L19, VN2R1P, DRD3, HAUS6P2, RP11-432M8.5, RP11-348M3.2, OTOG, RNASE9, FOXD4L5, CEACAM18, FAM170B, GARIN5B, GARIN3, GLDCP1,
CHRNA4, CTD-2557P19.4, SUN5, DRAP1, PRR20C, DUX4L26, CDC27P1, DUX4L33, SAGE4P, SLC7A15P, TRIM40, RP11-626K17.5, BORCS8-MEF2B, ISCA1P4, RP11-313I2.13, RP11-216M21.4, OR4K16P, OR4D10, TCP10L3, CHEK2P2, DUX4L16, DUX4L18, SLC6A6P1, ABCG4, IL25,
SPATA31D3, FAM201B, PCSK5, CA5BP1, DKKL1, ABCC13, PIEZO1P2, DOHH, GXYLT1P2, OR10T2, FOSL1, RP11-25D10.2, OR5A1, GNAI2P2, TRBV24-1, RP11-632K20.6, ZNF628, TRMT112, TEX28, KRTAP26-1, MGAT4D, SPO11, RHO, BPIFB3, SMPD4P2,
RP11-325K19.2, ELOC, DUX4L25, CHAC1, DDX3P3, AC105342.1, SH3GL1, OR5AR1, NDUFA11, SAGE3P, SPACA1, AC116050.1, OR5BB1P, C19orf53, SLC9A3P3, SART1, CFAP61, RP11-758I14.2, BRMS1, MUC7, TUBB8P4, KHSRP, AC009299.4, FOXA2, TOPAZ1,
PPP1R26P5, NTSR1, AC009541.1, CCDC124, RP11-313E19.1, CCT6P4, CTD-2651C21.3, CSHL1, OR4K14, PROKR2, OR10C1, PSMD9, NDUFS8, SLC4A1APP2, REXO1L2P, ATP4A, RP11-408E1.1, USP17L20, AADACL2, NRSN2, CARD19, TRBV10-1, MRGPRX1, IER5L, SNRPD1,
GORASP2, C18ORF21, FGF21, SNX19P1, DAO, OR4L1, VN1R28P, LILRP1, NDUFAF3, ZNF579, NLRP14, CNTN5, KIR2DL4, NME2, VCY, VCY1B, RBM42, DNM1P31, LOXHD1, CDC14C, EMC4, TRBV11-3, DSTNP1, ATF4, GOLGA6A,
OR4G1P, RP11-986E7.2, ZFP64P1, NYX, ALG3, CLUHP10, IGF2BP2, IFNA8, RP5-1068H6.1, TRBV10-3, TIMM44, VN1R7P, RP11-536C10.3, NLRP9P1, COMMD4, PLEKHG4, TRMT5, OR10G6, SERPINA13P, LRRC72, POLG2, PRR30, H2AX, EIF3G, SPATA31E1,
TMEM161A, CTSLP6, TRBVA, SIGLECL1, GOLGA8F, RP11-313I2.5, IGKV2-23, USP17L18, SAMD12, RP11-498M14.1, GPX8, AF165138.7, OXTR, XKRYP1, XKRYP2, FAM166AP1, PABPC1P6, KIR2DS4, H2BC7, PFDN1, CYP11B2, TROAP, RP11-211N8.6, FKBP4P8, NUP62,
MTND5P17, SLC4A1AP, SH2D4B, VN1R6P, SCGB3A2, ALOX15P2, DUX4L34, RP11-644F5.17, NOB1, APOBEC3B, KRT77, MTCL1, RP11-813B8.1, ACE3P, FLYWCH1P1, ZNF787, POLR2F, EXOSC4, ATP5PF, SIGLEC20P, NUTF2P8, OR6T1, PPP1R26P2, AIP, OR10U1P,
IZUMO3, TK1, ACTR3BP2, KIAA1549L, ARMS2, ACD, CHMP2A, SALL4P6, CCDC63, NPSR1, LSM1, OR9M1P, NCR2, WDR87, NUP58P1, ASF1B, CATSPERD, RP11-554D14.1, NOBOX, ZSCAN22, ROBO3, RPL36AL, RP11-326L9.2, TCP10L2, PSG3,
FOXR1, EIF4EBP1, RP11-204E4.4, KRTAP16-1, CNGA2, SPPL2C, OPN1MW, OR7A17, AC009965.1, RP11-618M23.1, ARMC7, CTNNBL1, KLF18, RP13-644M16.2, LOC102723475, OR4S1, RPP21, RP11-293B20.2, RP11-12A20.6, RP13-157F18.2, OR6W1P, CALR3, USE1, SLC38A12, KLF8P1,
TGFB1, CENPB, ZNF768, ZFP91-CNTF, OR1D3P, TRBJ1-2, NOS2P1, FMO10P, THUMPD1P1, BUB1, GUCY2EP, AC245015.1, VSX2, PPP6R2P1, TBC1D3P3, OR10W1, CEP57L1P1, GBX2, OOSP1P2, PHACTR3, FIZ1, GSG1L2, DDRGK1, DHX38, DMKN

Transcription factor: RBPJL (recombination signal binding protein for immunoglobulin kappa J region like)
